# MP_ELEVATED_LEVEL_OF_MITOTIC_SISTER_CHROMATID_EXCHANGE

Organism: Mus musculus
Source: MSigDB 2026.2.Mm, Mammalian Phenotype Ontology

increased number of crossovers between sister chromatids during mitosis resulting in increased numbers of reciprocal exchanges of DNA between the two chromosomes; normally crossover exchanges are supressed during mitosis and only occur in meiosis

Members (10):
- Fancm (Fanconi anemia, complementation group M)
- Ranbp2 (RAN binding protein 2)
- Cda (cytidine deaminase)
- Parp2 (poly (ADP-ribose) polymerase family, member 2)
- Recql5 (RecQ protein-like 5)
- Parp1 (poly (ADP-ribose) polymerase family, member 1)
- Nsmce2 (NSE2/MMS21 homolog, SMC5-SMC6 complex SUMO ligase)
- Pml (promyelocytic leukemia)
- Recql (RecQ protein-like)
- Lig3 (ligase III, DNA, ATP-dependent)

Exact source: MP:0003701
